# PMC9528698-NIHMS1835045-supplement-Supp Table 35 7.Xlsx-Control TTN-Gene TTN

Organism: Homo sapiens
Source: Enrichr library Rummagene kinases
Set type: gene sets mined from supplementary tables of open-access papers
Resource: https://rummagene.com/

Genes (25):
A2M, ARHGEF3, COL15A1, CPNE5, CXCL12, EFR3B, GINS3, GUCY1A2, IL33, KDR, MEF2C, PLK2, PTPRC, RAMP3, RASGRP3, RBM47, RFC3, SLC9C1, STEAP1, STEAP1B, TM4SF1, TNC, UGCG, VEGFC, ZNF608

Study: PMC9528698
